Organism: Homo sapiens
Source: GenCC gene-disease validity submissions

Genes (1):
- EPOR (erythropoietin receptor): strong (autosomal dominant, Genomics England PanelApp); strong (autosomal dominant, Labcorp Genetics (formerly Invitae)) PMID:7795221 PMID:8506290; supportive (autosomal dominant, Orphanet) PMID:9192789 PMID:9359528; strong (autosomal dominant, PanelApp Australia) PMID:8506290 PMID:11559951

Shown not to apply (1):
- SH2B3 (SH2B adaptor protein 3): no known disease relationship (unknown, Labcorp Genetics (formerly Invitae)) PMID:27216218 PMID:27237057

Disease: primary familial polycythemia due to EPO receptor mutation
Identifier: MONDO:0007572
